# TG(24:0/22:6(4Z,7Z,10Z,13Z,16Z,19Z)/20:3n6)

Organism: Homo sapiens
Source: Harmonizome dataset HMDB Metabolites of Enzymes
Set type: metabolite
Association: protein-metabolite associations by manual literature curation
Measurement: association by literature curation

Genes (34):
- APOA1 (apolipoprotein A1)
- APOA4 (apolipoprotein A4)
- APOA5 (apolipoprotein A5)
- APOB (apolipoprotein B)
- APOC3 (apolipoprotein C3)
- APOE (apolipoprotein E)
- CD36 (CD36 molecule (CD36 blood group))
- CEL (carboxyl ester lipase)
- CES1 (carboxylesterase 1)
- CETP (cholesteryl ester transfer protein)
- CPT1A (carnitine palmitoyltransferase 1A)
- CPT1B (carnitine palmitoyltransferase 1B)
- CPT2 (carnitine palmitoyltransferase 2)
- DGAT1 (diacylglycerol O-acyltransferase 1)
- DGAT2 (diacylglycerol O-acyltransferase 2)
- LIPA (lipase A, lysosomal acid type)
- LIPC (lipase C, hepatic type)
- LIPE (lipase E, hormone sensitive type)
- LIPF (lipase F, gastric type)
- LIPG (lipase G, endothelial type)
- LPL (lipoprotein lipase)
- MGLL (monoglyceride lipase)
- MOGAT1 (monoacylglycerol O-acyltransferase 1)
- MOGAT2 (monoacylglycerol O-acyltransferase 2)
- MOGAT3 (monoacylglycerol O-acyltransferase 3)
- MTTP (microsomal triglyceride transfer protein)
- P4HB (prolyl 4-hydroxylase subunit beta)
- PLB1 (phospholipase B1)
- PNLIP (pancreatic lipase)
- PNLIPRP1 (pancreatic lipase related protein 1)
- PNLIPRP2 (pancreatic lipase related protein 2 (gene/pseudogene))
- PNPLA3 (patatin like domain 3, 1-acylglycerol-3-phosphate O-acyltransferase)
- PNPLA4 (patatin like domain 4, phospholipase and triacylglycerol lipase)
- SLC27A1 (solute carrier family 27 member 1)

Link: http://www.hmdb.ca/metabolites/HMDB47689
